# LAWSONE METHYL ETHER

Organism: Homo sapiens
Source: Probes & Drugs

Targets (6):
- CDC25A (cell division cycle 25A): biochemical pActivity 5.64
- CDC25B (cell division cycle 25B): biochemical pActivity 4.33
- IDO1 (indoleamine 2,3-dioxygenase 1): biochemical pActivity 6.14
- MAOA (monoamine oxidase A): biochemical pActivity 4.69
- MTCA2: cellular pActivity 5.64
- RHODESAIN: covalent
